Organism: Homo sapiens
Source: miEAA, miRBase Seed family mature

microRNAs (1):
hsa-miR-3610

microRNA set: AAUCGGA
